# FANCL

Organism: Homo sapiens
Source: miEAA, NPInter mature

microRNAs (58):
hsa-miR-1253 hsa-miR-501-3p hsa-miR-223-3p hsa-miR-154-3p hsa-miR-1324 hsa-miR-514b-3p hsa-miR-361-3p hsa-miR-548d-3p hsa-miR-30c-1-3p hsa-miR-548a-5p hsa-miR-186-3p hsa-miR-495-3p hsa-miR-616-3p hsa-miR-24-2-5p hsa-miR-2114-3p hsa-miR-625-3p hsa-miR-378a-3p hsa-miR-513c-5p hsa-miR-34a-3p hsa-miR-7-1-3p hsa-miR-3171 hsa-miR-378b hsa-miR-588 hsa-miR-1284 hsa-miR-378c
hsa-miR-2052 hsa-miR-1260a hsa-miR-466 hsa-miR-875-3p hsa-miR-548h-5p hsa-miR-155-3p hsa-miR-556-3p hsa-miR-30d-3p hsa-miR-34b-3p hsa-miR-1260b hsa-miR-30e-3p hsa-miR-7-2-3p hsa-miR-422a hsa-miR-587 hsa-miR-573 hsa-miR-548c-3p hsa-miR-126-3p hsa-miR-548j-5p hsa-miR-559 hsa-miR-3130-3p hsa-miR-30a-3p hsa-miR-532-3p hsa-miR-30b-3p hsa-miR-548b-3p hsa-miR-548w
hsa-miR-487a-3p hsa-miR-24-1-5p hsa-miR-214-3p hsa-miR-188-3p hsa-miR-548i hsa-miR-125b-2-3p hsa-miR-339-3p hsa-miR-3140-3p
